Set: PMC4395386-pone.0123979.s003.xlsx-Up-GeneSymbol
Species: Homo sapiens
Database: Enrichr library Rummagene signatures
Study: PMC4395386
Set type: gene sets mined from supplementary tables of open-access papers
Resource: https://rummagene.com/

Labelled up (340):
PRKAA2, PIF1, EXO5, IL18, AOPEP, MYO1A, CD68, CORO6, SEC14L1, TGFBI, STK16, IL4R, ZAR1, NOSTRIN, GGT7, KMO, CAMK2B, ARHGAP9, CNTNAP5, IGFL3, BOD1L2, RNF128, TNIK, FPR1, KRTAP2-3,
TMEM33, HEMK1, GPR139, MPIG6B, ZBTB6, EMP1, RFLNA, CASP4, KRT7, SLC39A7, ELF5, TAOK2, ACP3, MAGED2, TMED9, A2M, BST2, SEMA3A, DUSP26, NFKBIB, CAGE1, EGR4, EGFR, KHSRP, ZNF182,
LIPG, NAV2, GBP5, GNA15, ZFP36L2, GUCA1B, CLIC5, SLC26A1, GPR35, F2RL2, TRIB1, TMEM87B, PKIB, IFT74, LAMP1, KRT23, PROS1, SIGLEC5, CARD14, SBSN, CGNL1, TMPRSS13, GOLT1A, KRTAP1-4, SIGLEC14,
SCGB2A2, PRSS55, CHRNA4, SCGB2A1, DNAJC1, TTC28, ULBP2, TMPRSS4, EVL, AFAP1L2, KRTAP2-2, ARPC1B, GPR87, GASK1B, SRGAP1, EEF2, IGFL4, SLAMF7, EGLN1, ULBP1, SDF2L1, BOD1, CA9, SEMA3E, YY1AP1,
TACSTD2, U2AF1, FABP6, GPD1, TMTC2, ZNF160, COL17A1, TUBAL3, SYNE1, CCPG1, TNIP2, PACRGL, SLC1A3, ATP6V0A4, CACNG2, KRT32, MYPN, KYNU, ANKFY1, KLRC1, RLBP1, ALOX5, SPRR1A, ZFYVE9, OR10G2,
VPS18, GIP, EPN3, GALNT5, KCNAB3, CAMKMT, WLS, RNF25, CAST, ZNF665, KRTAP1-1, ANK2, EPHA1, ACOX2, NECTIN4, TMPRSS9, GPR132, ACP2, FUS, CNTLN, CYTH3, ZNF365, CCDC80, KIF9, CASP5,
PCDH19, DAPK3, PTPRQ, GPAM, GON4L, KDM4B, PRKAG1, MUC20, KRTAP2-1, GBP1, GHITM, SLPI, PAQR6, BRI3, KCNK3, PRPF19, ECPAS, PLEKHS1, CDC42, NEK10, IFI44, ABCA12, SEMA3D, HMGA2, CYP24A1,
AMPD2, NHLRC1, IGFL2, BCL11A, LIX1, REEP3, NR4A2, TSPAN8, GBP2, SCG3, CD86, APOBEC3B, ELAPOR1, GRHL3, TPRG1, MAPKAP1, SPINK13, ME3, FAM110D, MYBPH, CPA4, CR2, EPB41L4B, GRHL1, KRTAP1-5,
SGSM3, MROH6, PTP4A1, FGF1, YAP1, FBXO34, DPH6, IL17RC, KLRC4, GBP3, TMPRSS11E, SDHC, SDCBP2, ANKRD22, MMP19, TGFB2, HLA-DMA, CCNL1, MYH13, IFI35, APOBEC3D, CAPN12, SV2B, IQSEC2, THRB,
RSPH9, KRTAP2-4, B4GALNT3, SLC46A3, NPHS2, RNF170, CLDN12, SRGAP2, MGLL, ERP27, AKAP12, GDPD3, EID3, CLDN3, DST, MAMDC2, LACC1, KRTAP1-3, QTRT1, LAMA4, WHR1, LIG1, MSX2, CLASRP, APOBEC3F,
BRCC3, C1QTNF2, CNDP1, PHF8, ARPC4, RHOV, IKBKE, RALGDS, OPLAH, DDI2, CCKBR, EML2, DEPDC5, HACD2, HLA-DOB, BAZ2A, SLC34A1, APOBEC3H, MED27, NUDT16, RETSAT, PODXL2, SLC2A5, ASB8, UTRN,
ZNF347, B3GNT3, PTPRR, MAN2B1, IRAG1, LBH, AGFG2, CLDN7, ZNF697, GPRC5D, SEC31B, ERBB3, ATXN7L1, YPEL2, SACK1B, FXYD4, PIP5K1A, SRSF5, ULBP3, NR4A3, IKBKB, PKD1L2, LY96, DAPP1, FEM1C,
CCDC107, DACT3, APOBEC3G, CDH16, ITGAX, VPS29, NUCLEOLIN, CEACAM19, SOCS1, FPGS, SECTM1, PAH, GRXCR2, MMP7, MRO, TRANK1, KLHL41, SPRR3, F2RL1, RNASE6, CSF2RA, LRRC2, PRR15L, GHRL, DHRS9,
TMEM40, NRN1L, KCNB1, DAPL1, OR13G1, GFAP, DUSP23, EFCC1, ADGRF1, LIPH, ANKRD35, FNDC3B, LGSN, ENSA, EHF
